# positive regulation of macroautophagy

Organism: Candida albicans SC5314
Source: Gene Ontology annotations
Aspect: biological process
Evidence codes: IBA biological aspect of ancestor

Any process, such as recognition of nutrient depletion, that activates or increases the rate of macroautophagy to bring cytosolic macromolecules to the vacuole/lysosome for degradation.

Genes annotated directly (2):
- CAALFM_CR10510WA (uncharacterized protein): involved in, IBA
- TSC2 (Tsc2p): involved in, IBA

Further genes annotated to more specific terms (2):
- IRE1 (bifunctional endoribonuclease/protein kinase)
- PTC6 (type 2C protein phosphatase)

Identifier: GO:0016239
Synonyms: positive regulation of starvation-induced autophagy; up regulation of macroautophagy; up-regulation of macroautophagy; upregulation of macroautophagy
Parent terms: is a positive regulation of autophagy; is a regulation of macroautophagy
Regulates: positively regulates macroautophagy
Child terms with annotated genes: positive regulation of reticulophagy (1); positive regulation of autophagosome maturation (1)
